GO term: FMN biosynthetic process
Species: Gallus gallus
Database: Gene Ontology annotations
Description: The chemical reactions and pathways resulting in the formation of FMN, the oxidized form of flavin mononucleotide (riboflavin 5'-(dihydrogen phosphate)), which acts as a coenzyme for a number of oxidative enzymes including NADH dehydrogenase.
Identifier: GO:0009398
Synonyms: FMN anabolism; FMN biosynthesis; FMN formation; FMN synthesis
Parent terms: is a ribonucleoside monophosphate biosynthetic process; is a ribonucleotide biosynthetic process; is a flavin-containing compound biosynthetic process; is a FMN metabolic process
Aspect: biological process
Evidence codes: IBA biological aspect of ancestor; IEA electronic annotation

Genes annotated directly (2):
- RFK (riboflavin kinase): involved in, IEA; IBA
- RFKL (riboflavin kinase): involved in, IEA
